# female meiosis II

Organism: Drosophila melanogaster
Source: Gene Ontology annotations
Aspect: biological process
Evidence codes: IMP mutant phenotype

The cell cycle process in which the second meiotic division occurs in the female germline.

Genes annotated directly (3):
- cort (cortex): involved in, IMP PMID:17251266
- fzy (fizzy): involved in, IMP PMID:17251266
- polo (polo): involved in, IMP PMID:10954431

Further genes annotated to more specific terms (3):
- Grip128 (Grip128)
- Grip75 (Grip75)
- mud (mushroom body defect)

Identifier: GO:0007147
Synonyms: female meiosis II nuclear division
Parent terms: is a meiosis II; is a female meiotic nuclear division
Child terms with annotated genes: spindle assembly involved in female meiosis II (4)
